Set: Dyslexia
Species: Homo sapiens
Database: Enrichr library DisGeNET
Set type: genes associated with a disease
Resource: https://www.disgenet.org

Genes (78):
- ACOT13 (acyl-CoA thioesterase 13)
- ARHGEF2 (Rho/Rac guanine nucleotide exchange factor 2)
- ATP2C2 (ATPase secretory pathway Ca2+ transporting 2)
- C9orf72 (C9orf72-SMCR8 complex subunit)
- CCDC136 (coiled-coil domain containing 136)
- CHMP2B (charged multivesicular body protein 2B)
- CMIP (c-Maf inducing protein)
- CNTNAP2 (contactin associated protein 2)
- CNTNAP5 (contactin associated protein family member 5)
- CYP19A1 (cytochrome P450 family 19 subfamily A member 1)
- DCDC2 (doublecortin domain containing 2)
- DGKI (diacylglycerol kinase iota)
- DIP2A (DIP2 acetate--CoA ligase A)
- DNAAF4 (dynein axonemal assembly factor 4)
- DOCK4 (dedicator of cytokinesis 4)
- DRD3 (dopamine receptor D3)
- DRD4 (dopamine receptor D4)
- DYM (dymeclin)
- DYX3 (dyslexia susceptibility 3)
- DYX5 (dyslexia susceptibility 5)
- DYX7
- DYX8 (dyslexia susceptibility 8)
- ELK1 (ETS transcription factor ELK1)
- EPM2A (EPM2A glucan phosphatase, laforin)
- EVA1A (eva-1 homolog A, regulator of programmed cell death)
- FMR1 (fragile X messenger ribonucleoprotein 1)
- FOXP2 (forkhead box P2)
- GABBR1 (gamma-aminobutyric acid type B receptor subunit 1)
- GCFC2 (GC-rich sequence DNA-binding factor 2)
- GRIN2B (glutamate ionotropic receptor NMDA type subunit 2B)
- GRN (granulin precursor)
- HMGB1 (high mobility group box 1)
- HRAS (HRas proto-oncogene, GTPase)
- KAAG1 (kidney associated DCDC2 antisense RNA 1)
- KCNH4 (potassium voltage-gated channel subfamily H member 4)
- KCNH8 (potassium voltage-gated channel subfamily H member 8)
- KIAA0319 (KIAA0319)
- KIAA0319L (KIAA0319 like)
- LRRTM1 (leucine rich repeat transmembrane neuronal 1)
- MAPT (microtubule associated protein tau)
- MC5R (melanocortin 5 receptor)
- MOG (myelin oligodendrocyte glycoprotein)
- MRPL19 (mitochondrial ribosomal protein L19)
- MYO18B (myosin XVIIIB)
- MYO5B (myosin VB)
- NEDD4L (NEDD4 like E3 ubiquitin protein ligase)
- NRGN (neurogranin)
- NRSN1 (neurensin 1)
- NSF (N-ethylmaleimide sensitive factor, vesicle fusing ATPase)
- PARP1 (poly(ADP-ribose) polymerase 1)
- PCDH11X (protocadherin 11 X-linked)
- PCNT (pericentrin)
- PCSK6 (proprotein convertase subtilisin/kexin type 6)
- PRMT2 (protein arginine methyltransferase 2)
- PSEN1 (presenilin 1)
- RAN (RAN, member RAS oncogene family)
- RBFOX2 (RNA binding fox-1 homolog 2)
- RIMS2 (regulating synaptic membrane exocytosis 2)
- ROBO1 (roundabout guidance receptor 1)
- SEMA6A (semaphorin 6A)
- SFPQ (splicing factor proline and glutamine rich)
- SHC2 (SHC adaptor protein 2)
- SLC2A3 (solute carrier family 2 member 3)
- SLC2A4RG (SLC2A4 regulator)
- SLIT2 (slit guidance ligand 2)
- SQSTM1 (sequestosome 1)
- STATH (statherin)
- TACR1 (tachykinin receptor 1)
- TCF4 (transcription factor 4)
- TDP2 (tyrosyl-DNA phosphodiesterase 2)
- TMEM106B (transmembrane protein 106B)
- TNFRSF1B (TNF receptor superfamily member 1B)
- TRC-GCA24-1 (tRNA-Cys (GCA) 24-1)
- TREM2 (triggering receptor expressed on myeloid cells 2)
- VAPA (VAMP associated protein A)
- VCP (valosin containing protein)
- ZNF385D (zinc finger protein 385D)
- ZNF804A (zinc finger protein 804A)
